GO term: protein targeting to membrane
Species: Xenopus laevis
Database: Gene Ontology annotations
Description: The process of directing proteins towards a membrane, usually using signals contained within the protein.
Identifier: GO:0006612
Synonyms: protein membrane targeting; protein-membrane targeting
Parent terms: is a protein targeting; is a establishment of protein localization to membrane
Child terms with annotated genes: cotranslational protein targeting to membrane (20); post-translational protein targeting to endoplasmic reticulum membrane (3)
Aspect: biological process
Evidence codes: IEA electronic annotation

Genes annotated directly (1):
- exoc4.L (exocyst complex component 4 L homeolog): acts upstream of or within, IEA

Further genes annotated to more specific terms (21):
sec63.L sec63.S srp14.L srp14.S srp19.L srp19.S srp54.L srp54.S srp68.L srp68.S srp72.S srp9.L srp9.S srpra.L ssr3.L ssr3.S tram1.L tram1.S tram2.L tram2.S ubl4a.S
